# tirofiban

Organism: Homo sapiens
Source: DSigDB
Evidence: approved drug, PubChem bioassay activity

Targets (2):
- ITGB3 (integrin subunit beta 3): IC50 0.00037 uM; ED50 0.0009 uM; IC50 0.00095 uM; IC50 0.0024 uM
- ITGA2B (integrin subunit alpha 2b): IC50 0.00037 uM; ED50 0.0009 uM; IC50 0.00095 uM; IC50 0.0024 uM
